Organism: Homo sapiens
Source: Harmonizome dataset Pathway Commons Protein-Protein Interactions
Set type: interacting protein
Association: protein-protein associations from low-throughput or high-throughput protein-protein interaction data
Measurement: association by data aggregation

Genes (3):
- MAX (MYC associated transcriptional regulator X)
- MYC (MYC proto-oncogene, bHLH transcription factor)
- PFKM (phosphofructokinase, muscle)

Gene list: NDUFB2
NADH dehydrogenase (ubiquinone) 1 beta subcomplex, 2, 8kDa. The protein encoded by this gene is a subunit of the multisubunit NADH:ubiquinone oxidoreductase (complex I). Mammalian complex I is composed of 45 different subunits. This protein has NADH dehydrogenase activity and oxidoreductase activity. It plays a important role in transfering electrons from NADH to the respiratory chain. The immediate electron acceptor for the enzyme is believed to be ubiquinone. Hydropathy analysis revealed that this subunit and 4 other subunits have an overall hydrophilic pattern, even though they are found within the hydrophobic protein (HP) fraction of complex I. [provided by RefSeq, Jul 2008] (NCBI Entrez Gene Database, 4708)
Link: http://www.ncbi.nlm.nih.gov/gene/4708
